Organism: Mus musculus
Source: miEAA, miRBase Seed family mature

microRNAs (1):
mmu-miR-5620-3p

microRNA set: CAGUCAU
